Organism: Homo sapiens
Source: DrugCentral

Targets (14):
- CHRM4 (cholinergic receptor muscarinic 4): pKi 7.745; gpcr
- HRH1 (histamine receptor H1): pKi 8.43; gpcr
- DRD1 (dopamine receptor D1): pKi 7.74; gpcr
- CHRM5 (cholinergic receptor muscarinic 5): pKi 7.602; gpcr
- DRD3 (dopamine receptor D3): antagonist; pKi 8.34; gpcr
- CHRM2 (cholinergic receptor muscarinic 2): pKi 7.553; gpcr
- CHRM3 (cholinergic receptor muscarinic 3): pKi 7.658; gpcr
- SLC22A1 (solute carrier family 22 member 1): pIC50 4.11; transporter
- HTR2A (5-hydroxytryptamine receptor 2A): pKi 9.367; gpcr
- DRD2 (dopamine receptor D2): antagonist; mechanism of action; pKi 8.53; gpcr
- HTR6 (5-hydroxytryptamine receptor 6): pKi 8.52; gpcr
- DRD4 (dopamine receptor D4): pKi 9.194; gpcr
- DRD5 (dopamine receptor D5): pKi 8.05; gpcr
- CHRM1 (cholinergic receptor muscarinic 1): pKi 7.959; gpcr

Compound: chlorprothixene
